# sucrase-isomaltase complex

Organism: Homo sapiens
Source: Enrichr library Jensen COMPARTMENTS
Set type: proteins located in a subcellular compartment
Resource: http://compartments.jensenlab.org/

Genes (71):
ALPK1, AMY2A, ANPEP, ANXA2, BBS2, BRS3, CA2, CALCOCO2, CDH1, CDX1, CDX2, CFTR, CHGA, CLDN3, CLDN7, DEFA5, DLG1, DPP4, EEA1, ENPEP, EPCAM, EZR, FAP, GAA, GANAB,
GANC, GCNT1, GCNT3, GCNT4, GLB1, HMGCS2, HNF1B, HOPX, HOXA9, ISX, ITGB4, KIF5C, KRT19, LCT, LGALS4, MGAM, MOGS, MUC13, MUC2, MYO1A, MYO1B, MYO5B, MYO6, NPC1L1, NPEPPS,
PHC3, PMP2, RAB11A, RBSN, S100A10, SHMT1, SI, SLC15A1, SLC2A2, SLC2A5, SLC5A1, SLC9A3, SLFN12, STX3, STXBP2, SYN3, TAS1R2, TAS1R3, TJP1, TMPRSS15, VAMP7
